Transcription factor: YY1 (YY1 transcription factor)
Species: Homo sapiens
Database: ChEA3, Enrichr query co-occurrence library
Content: the 300 genes that most often appear with the factor in gene lists submitted for enrichment analysis

Co-occurring genes (299):
NCOA3, MYC, BHLHE40, JUN, SP1, ACTB, HSP90AA1, HNRNPU, STAT3, EGR1, YWHAZ, EPRS1, FOS, CREB1, KPNB1, FOXO3, HSPA8, HIF1A, MRPS7, EP300, CEBPB, PABPC1, TRAF3, STAT1, HNRNPA2B1,
CCND1, NR3C1, DDX5, PTMA, HNRNPK, JUND, YBX1, UBC, CTDSP2, EEF2, SRSF1, HSP90AB1, SET, NPM1, SMAD4, RAD21, CALM1, POLR1B, HMGB1, SP3, HSPA5, TRIM28, NUCLEOLIN, SFPQ, DHX15,
SIN3A, CREBBP, EIF5, DDX3X, NFKB1, BCLAF1, SMAD2, XPO1, HNRNPD, ACTG1, MAX, PDPK1, SLC38A2, CTCF, EEF1A1, ZFP36L1, ARID1A, SMAD3, GAPDH, DDIT4, CTNNB1, KPNA2, YWHAQ, SMARCA4, MATR3,
DDR2, GNPDA1, HNRNPC, PXDN, MRPS12, KHDRBS1, SERBP1, TOP1, PTEN, MCL1, GSK3B, CLTC, NFE2L2, NUCKS1, POLR1G, TFRC, EIF4G2, DDX21, EFNA2, IGF1R, SQSTM1, HSPA4, RBM39, NCOR2, HOOK2,
SYNCRIP, HSP90B1, RTN4, GNAS, MYH9, TNPO1, TCF7L1, CDKN1A, HSPA9, SF3B1, PAPOLA, HSPD1, MTDH, PARP1, KLF4, PKN1, VIM, SMARCC1, UBE2D3, TOP2A, PCBP1, PRNP, UBTF, HDAC2, MYB,
HNRNPA1, CFL1, HDAC1, ETS1, SRCAP, DDX17, SOX4, EIF1, SRSF2, CBX3, IRF2BP2, HNRNPH1, RELA, LDHA, PIK3R1, NAP1L1, TUBB2A, RAN, NFKBIA, CSNK1A1, RUNX1, RPS6, PPP1CB, TPT1, RNASE1,
HNRNPM, BRD2, POLR2A, DEK, TXNIP, ATF4, KLF6, HHAT, TCF7L2, ATP2A2, AURKB, DNAJA1, TP53, MARCKS, SUB1, TRA2B, JUNB, XRCC5, PCBP2, MAPK1, CANX, SMC3, VEGFA, MBNL1, RXRA,
UBE2I, SLC38A1, EIF6, RACK1, MDM2, ITM2C, TMPO, PRKAR1A, SRSF3, TBL1XR1, YWHAB, YWHAE, PTBP1, YWHAG, BPTF, FASN, RPLP0, RPS24, AHNAK, BTG1, ALDOA, SRF, CHD4, GTF2I, LMNA,
MORF4L1, PTGES3, RBPJ, NCOR1, USP7, HNRNPL, HDGF, ITGB1, ZBTB7A, DNPEP, CCND2, PSMA7, RHOA, HMGA1, NFIC, RAD23B, MAT2A, RPL14, DYNC1H1, TUBA1B, HSPH1, IRF1, LUC7L3, LRIG1, AKT1,
RPS19, DNMT1, RPL4, ID2, RPL5, NONO, CNBP, PCNA, EIF4A2, XBP1P1, HNRNPAB, EIF4A1, CD44, CSDE1, HNRNPR, EIF4B, ENO1, NFIA, SIRT1, SUZ12, GNA13, E2F3, ACTN1, RB1, AZIN1,
VCP, NFIB, SON, BCL6, KLF13, TPM1, RBM25, GTPBP4, SRSF11, HUWE1, LRRFIP1, CDK1, KHSRP, H3-3B, WNK1, ACTR3, CDK6, SRSF7, DDOST, SMARCA2, FTH1, APP, MAPK14, WAC, RPS14,
HNRNPF, RPS15A, TUBA1C, HSPB1, ZFP36L2, SMARCA5, RRM2, NIPBL, RPS2, SCAF11, TUBA1A, CBFB, ARF6, SPTBN1, RPS3, P4HB, KMT2A, PGK1, SREBF1, DHX9, RBBP4, PFN1, PNN, RPL7
